thiamine biosynthetic process
Candida albicans SC5314, Gene Ontology annotations

The chemical reactions and pathways resulting in the formation of thiamine (vitamin B1), a water soluble vitamin present in fresh vegetables and meats, especially liver.

Identifier: GO:0009228
Synonyms: thiamin anabolism; thiamin biosynthetic process; thiamine biosynthesis; thiamine formation; thiamine synthesis; vitamin B1 biosynthesis
Parent terms: is a thiamine metabolic process; is a primary alcohol biosynthetic process; is a thiamine-containing compound biosynthetic process
Aspect: biological process
Evidence codes: IBA biological aspect of ancestor; IDA direct assay; IEA electronic annotation

Genes annotated directly (4):
- THI13 (4-amino-5-hydroxymethyl-2-methylpyrimidine phosphate synthase): acts upstream of or within, IDA PMID:22568620 | involved in, IBA
- THI20 (trifunctional hydroxymethylpyrimidine kinase/phosphomethylpyrimidine kinase/thiaminase): involved in, IBA
- THI6 (bifunctional hydroxyethylthiazole kinase/thiamine-phosphate diphosphorylase): involved in, IBA
- CAALFM_C206080CA (uncharacterized protein): acts upstream of or within, IEA
